# Malpighian tubule tip cell

Organism: Drosophila melanogaster
Source: FlyBase phenotype annotations (phenotypic class, or the anatomical structure affected)

Cell at the distal tip of each Malpighian tubule. It is involved in tube elongation in embryogenesis by stimulating cell proliferation in neighboring cells and in positioning the tubules.

Genes whose perturbation gives this phenotype (8):
- wg (wingless): wg<l-12> (heat sensitive) PMID:10625542; wg<l-17> PMID:10625542
- osa (osa): osa<dust55> PMID:9724781; osa<00090> PMID:9724781; osa<dust31> PMID:9724781
- sna (snail): sna<20> PMID:10502111; sna<18> PMID:10502111
- numb (numb): numb<1> PMID:10625542; numb<796> PMID:10625542
- Kr (Kruppel): Kr<hs.PS> PMID:9755176
- emc (extra macrochaetae): emc<ip15> PMID:7956831
- insc (inscuteable): insc<unspecified> (ectopic) PMID:10625542
- N (Notch): N<55e11> (germline clone) PMID:7821213; N<int.hs> (heat sensitive) PMID:10625542; N<55e11> PMID:9755176

Identifier: FBbt:00005795
Parent terms: is a specialized Malpighian tubule cell
Child terms with annotated genes: embryonic Malpighian tubule tip cell (1)
